Organism: Mus musculus
Source: Mouse Genome Informatics, Mammalian Phenotype annotations of single-gene genotypes

Genes whose perturbation gives this phenotype (10):
- Cask (calcium/calmodulin dependent serine protein kinase): Cask<Tg(Bnlf1)1Wln>/Y PMID:8494785
- Crkl (Crk like proto-oncogene, adaptor protein): Crkl<snoopy>/Crkl<snoopy> PMID:25565927
- Far (first arch): Far/Far PMID:6662906
- Fras1 (Fraser extracellular matrix complex subunit 1): Fras1<bfb>/Fras1<bfb> PMID:24143185
- Gskip (GSK3B interacting protein): Gskip<tm1.2Ekn>/Gskip<tm1.2Ekn> PMID:26582204
- Pax9 (paired box 9): Pax9<tm1Rbal>/Pax9<tm1Rbal> PMID:9732271; Pax9<tm1.1(Osr2)Jian>/Pax9<tm1.1(Osr2)Jian> PMID:21420399
- Prickle1 (prickle planar cell polarity protein 1): Prickle1<m2Ingm>/Prickle1<m2Ingm> PMID:24689077
- Shox2 (SHOX homeobox 2): Shox2<tm1Ypc>/Shox2<tm1Ypc> PMID:16141225
- Tmem107 (transmembrane protein 107): Tmem107<tm1Lex>/Tmem107<tm1Lex> PMID:28954202
- Zeb1 (zinc finger E-box binding homeobox 1): Zeb1<Tw>/Zeb1<Tw> PMID:10669096

Further genes annotated to more specific terms (116):
Bnc2, Dph1, Sfn, Tgfb3, Ripk4, Chrd, Itgb8, Sim2, Dlg1, Osr2, Memo1, Fgfr1, Apaf1, Sgpl1, Pkdcc, sho, Tshz1, Flna, Specc1l, Tbx3, Gli2, Foxe1, Hhat, Trps1, Ap2b1,
Sox2, Lrrc32, Snai2, Vangl2, Dhcr7, Esrp1, Gab1, Rere, Sox5, Crk, Runx2, Pak1ip1, Arhgap29, Cdkn1c, Jag2, Msx1, Mnt, Tgfb2, Loxl3, Slc32a1, Itgav, Pitx1, Nedd4, Ptch1, Hoxa2,
Gas1, Foxf2, Sp8, Chd7, Mmachc, Prrx1, Fgf10, Ror2, Tgfbr3, Grb2, Rspo2, Zfhx4, Eh, Satb2, Kdf1, Fgfr2, Schip1, Br, Luzp1, Wdr19, Ift140, Inpp5e, Fgf9, Hand2, Phc1,
Lhx8, Pdgfra, Pbx1, Tbx10, Kcnj2, Vax1, Six2, Efnb1, Gsk3b, Tbx2, Tcof1, Mn1, Col2a1, Ntn1, Ednrb, Ccn2, Rfng, Ncoa6, Dhrs3, Fuz, Trp63, Kcnj13, Pdgfc, Chuk, Sox11,
Dlx2, am, Irf6, Golgb1, Pds5a, Myh10, Ccp110, Prdm16, Tbx1, Fgf18, Ihh, Wiz, Foxn3, Bmp7, Gad1, Pds5b

Phenotype: abnormal palatal shelf morphology
any structural anomaly of either one of the paired outgrowths arising from the oral surface of the embryonic maxillary processes that come together during prenatal development to form the secondary palate
Identifier: MP:0031460
Synonyms: abnormal lateral palatine process morphology; abnormal secondary palatal shelf morphology
Parent terms: is a abnormal secondary palate development
Child terms with annotated genes: absent palatal shelf (5); palatal shelf fusion with tongue or mandible (8); abnormal palatal shelf elevation (53); abnormal palatal shelf fusion at midline (83); abnormal palatal shelf bone ossification (4); abnormal palatal shelf size (26)
